# COPI-coated vesicle membrane

Organism: Xenopus tropicalis
Source: Gene Ontology annotations
Aspect: cellular component
Evidence codes: IEA electronic annotation; ISS sequence or structural similarity

The lipid bilayer surrounding a COPI-coated vesicle.

Genes annotated directly (2):
- kdelr1 (KDEL endoplasmic reticulum protein retention receptor 1): colocalizes with, ISS | located in, IEA
- kdelr3 (KDEL endoplasmic reticulum protein retention receptor 3): colocalizes with, ISS | located in, IEA

Genes annotated directly: located in, IEA (11):
arcn1, copa, copb1, copb2, cope, copg1, copg2, copz1, copz2, kdelr2, tmed7

Further genes annotated to more specific terms (1):
- dipk2a (divergent protein kinase domain 2A)

Identifier: GO:0030663
Synonyms: COPI coated vesicle membrane
Parent terms: is a Golgi-associated vesicle membrane; is a coated vesicle membrane; part of COPI-coated vesicle
Child terms with annotated genes: COPI vesicle coat (10)
